Organism: Escherichia coli K-12
Source: Gene Ontology annotations
Aspect: cellular component
Evidence codes: IEA electronic annotation; NAS non-traceable author statement

Genes annotated directly (3):
- xdhA: part of, NAS PMID:10986234; IEA
- xdhB: part of, NAS PMID:10986234; IEA
- xdhC: part of, NAS PMID:10986234

GO term: xanthine dehydrogenase complex
A homodimeric protein complex having xanthine dehydrogenase activity.
Identifier: GO:0002197
Parent terms: is a oxidoreductase complex
